Organism: Homo sapiens
Source: miEAA, HMDD precursor

microRNAs (10):
hsa-mir-126 hsa-mir-1298 hsa-mir-140 hsa-mir-142 hsa-mir-182 hsa-mir-21 hsa-mir-22 hsa-mir-31 hsa-mir-499a hsa-mir-92b

microRNA set: Arteriosclerosis Obliterans
